Organism: Homo sapiens
Source: DisGeNET, all sources
Class: Disease or Syndrome

Score below 0.1, mostly text-mined (11):
- ACAD8 (acyl-CoA dehydrogenase family member 8)
- CD5L (CD5 molecule like)
- CD69 (CD69 molecule)
- DMP1 (dentin matrix acidic phosphoprotein 1)
- DNMT1 (DNA methyltransferase 1)
- HLA-B (major histocompatibility complex, class I, B)
- ENPP1 (ectonucleotide pyrophosphatase/phosphodiesterase 1)
- RPS19 (ribosomal protein S19)
- SPP1 (secreted phosphoprotein 1)
- TGFB1 (transforming growth factor beta 1)
- IL23A (interleukin 23 subunit alpha)

Disease: Enthesopathy
UMLS: C0242490
